# Pericyte, Epidermis

Organism: Homo sapiens
Source: CellMarker 2.0
Tissue: Epidermis
Condition: normal

Marker genes (1):
- RGS5 (regulator of G protein signaling 5): experiment (PMID 35304249)

Cell Ontology: CL:0000669
Papers: Interrogation of RDEB Epidermal Allografts after BMT Reveals Coexpression of Collagen VII and Keratin 16 with Proinflammatory Immune Cells and Fibroblasts. The Journal of investigative dermatology 2022 (PMID 35304249)
